Organism: Rattus norvegicus
Source: Gene Ontology annotations
Aspect: molecular function
Evidence codes: IEA electronic annotation

Genes annotated directly (3):
- Dgkz: enables, IEA
- Dgkq: enables, IEA
- Dgka: enables, IEA

GO term: alkylglycerol kinase activity
Catalysis of the reaction: 1-alkyl-sn-glycerol + ATP = 1-alkyl-sn-glycerol 3-phosphate + ADP + 2 H+.
Identifier: GO:0047649
Parent terms: is a kinase activity; is a phosphotransferase activity, alcohol group as acceptor
